GO term: carboxyl- or carbamoyltransferase activity
Species: Aspergillus nidulans FGSC A4
Database: Gene Ontology annotations
Description: Catalysis of the transfer of a carboxyl- or carbamoyl group from one compound (donor) to another (acceptor).
Identifier: GO:0016743
Synonyms: carboxyl- and carbamoyltransferase activity
Parent terms: is a transferase activity, transferring one-carbon groups
Child terms with annotated genes: aspartate carbamoyltransferase activity (1); ornithine carbamoyltransferase activity (1)
Aspect: molecular function
Evidence codes: IEA electronic annotation

Genes annotated directly (2):
- argB (ornithine carbamoyltransferase argB): enables, IEA
- pyrABCN: enables, IEA
